Gene list: PMC3097389__F1
Species: Homo sapiens
Database: Harmonizome dataset PFOCR Pathway Figure Associations 2023
Description: CoQ10 biosynthesis pathway (Pathway Figure Optical Character Recognition, )
Study: PMC3097389
Link: https://pfocr.wikipathways.org/figures/PMC3097389__F1.html
Set type: pathway

Genes (7):
COQ2 COQ3 COQ5 COQ6 COQ7 PDSS1 PDSS2
